abundance ratio ctrl 1-8 vs pat 9-13
Homo sapiens, Enrichr library Enrichr Users Contributed Lists 2020

Set type: gene lists contributed by users
Resource: https://maayanlab.cloud/Enrichr

Genes (25):
MSN, PLG, PGAM1, IGHV1-24, CD59, MAPRE1, LUM, KLK11, TTR, IGHV1-58, S100A4, CFH, PGAM4, LHPP, MUC21, IGHD, UBE2V2, CACNA1G, ISG15, SPINK5, PDXK, KPNB1, PSMB1, IGHV1-18, PGLYRP1
